Leukemia_Puigdecanet08_96genes
Homo sapiens, GeneSigDB

SuppTable1 Configuration of the 96 custom TaqMan Low Density Array (LDA) platform

Tissue: Leukemia
Study organism: Human
Platform: Agilent_HumanGenome
Source paper: PMID 18480837, SuppTable11

Genes (82):
- MAFF (MAF bZIP transcription factor F)
- CCNL1 (cyclin L1)
- SOX4 (SRY-box transcription factor 4)
- PLEKHG2 (pleckstrin homology and RhoGEF domain containing G2)
- KLF5 (KLF transcription factor 5)
- CKAP4 (cytoskeleton associated protein 4)
- GUSB (glucuronidase beta)
- SOD2 (superoxide dismutase 2)
- ZNF217 (zinc finger protein 217)
- ARRDC3 (arrestin domain containing 3)
- PLEK (pleckstrin)
- ID2 (inhibitor of DNA binding 2)
- GPR65 (G protein-coupled receptor 65)
- ACAT2 (acetyl-CoA acetyltransferase 2)
- PPP1R15A (protein phosphatase 1 regulatory subunit 15A)
- CCL23 (C-C motif chemokine ligand 23)
- PLAU (plasminogen activator, urokinase)
- IER5 (immediate early response 5)
- ZFP36 (ZFP36 zinc finger CCCH-type)
- C4BPA (complement component 4 binding protein alpha)
- SLC7A5 (solute carrier family 7 member 5)
- DUSP2 (dual specificity phosphatase 2)
- CCL3 (C-C motif chemokine ligand 3)
- PRNP (prion protein (Kanno blood group))
- NR4A2 (nuclear receptor subfamily 4 group A member 2)
- IL1A (interleukin 1 alpha)
- B2M (beta-2-microglobulin)
- GAPDH (glyceraldehyde-3-phosphate dehydrogenase)
- NFE2 (nuclear factor, erythroid 2)
- CD83 (CD83 molecule)
- BCL2A1 (BCL2 related protein A1)
- NFKBIZ (NFKB inhibitor zeta)
- ETS2 (ETS proto-oncogene 2, transcription factor)
- NBN (nibrin)
- LIMS1 (LIM zinc finger domain containing 1)
- PFKFB3 (6-phosphofructo-2-kinase/fructose-2,6-biphosphatase 3)
- KLF10 (KLF transcription factor 10)
- CCL20 (C-C motif chemokine ligand 20)
- GCH1 (GTP cyclohydrolase 1)
- TBCC (tubulin folding cofactor C)
- LAMB3 (laminin subunit beta 3)
- GADD45B (growth arrest and DNA damage inducible beta)
- DUSP5 (dual specificity phosphatase 5)
- NFKBIE (NFKB inhibitor epsilon)
- CNGB1 (cyclic nucleotide gated channel subunit beta 1)
- RABGEF1 (RAB guanine nucleotide exchange factor 1)
- IL23A (interleukin 23 subunit alpha)
- CD44 (CD44 molecule (IN blood group))
- TAGAP (T cell activation RhoGTPase activating protein)
- PLK2 (polo like kinase 2)
- EDN1 (endothelin 1)
- DDX28 (DEAD-box helicase 28)
- IL1RN (interleukin 1 receptor antagonist)
- IER3 (immediate early response 3)
- BTN2A2 (butyrophilin subfamily 2 member A2)
- SLC35B2 (solute carrier family 35 member B2)
- MAP3K8 (mitogen-activated protein kinase kinase kinase 8)
- CCL4 (C-C motif chemokine ligand 4)
- FCAR (Fc alpha receptor)
- HCST (hematopoietic cell signal transducer)
- CAPN15 (calpain 15)
- PLAUR (plasminogen activator, urokinase receptor)
- TNFAIP6 (TNF alpha induced protein 6)
- AP3M1 (adaptor related protein complex 3 subunit mu 1)
- OSM (oncostatin M)
- DNAJA1 (DnaJ heat shock protein family (Hsp40) member A1)
- AZIN1 (antizyme inhibitor 1)
- TNFAIP3 (TNF alpha induced protein 3)
- ICAM1 (intercellular adhesion molecule 1)
- EREG (epiregulin)
- TRIB1 (tribbles pseudokinase 1)
- HLA-G (major histocompatibility complex, class I, G)
- PHACTR1 (phosphatase and actin regulator 1)
- DDIT4 (DNA damage inducible transcript 4)
- PTX3 (pentraxin 3)
- PTGS2 (prostaglandin-endoperoxide synthase 2)
- FOSB (FosB proto-oncogene, AP-1 transcription factor subunit)
- PDE4B (phosphodiesterase 4B)
- XBP1 (X-box binding protein 1)
- MYLIP (myosin regulatory light chain interacting protein)
- CXCL2 (C-X-C motif chemokine ligand 2)
- TNF (tumor necrosis factor)
